Relations of Saccharomyces cerevisiae MRPL24 in curated interaction databases, through Pathway Commons

MRPL24 interacts with CCR4 (BioGRID) [PMID 29158339]; GPT2 (IntAct) [PMID 16429126]; MRM1 (IntAct) [PMID 16429126]; MRPL1 (IntAct) [PMID 16429126]; MRPL10 (IntAct/BioGRID) [PMID 11805826, 16429126, 24675956]; MRPL13 (IntAct) [PMID 16429126, 24675956]; MRPL15 (IntAct) [PMID 16429126, 24675956]; MRPL16 (IntAct) [PMID 16429126, 24675956]; MRPL17 (IntAct/BioGRID) [PMID 16429126, 16554755, 24675956]; MRPL20 (IntAct/BioGRID) [PMID 16429126, 16554755, 24675956]; MRPL22 (IntAct) [PMID 16429126, 24675956]; MRPL23 (IntAct) [PMID 16429126, 24675956]; MRPL27 (IntAct) [PMID 16429126, 24675956]; MRPL28 (IntAct) [PMID 16429126, 24675956]; MRPL3 (IntAct) [PMID 16429126, 24675956]; MRPL32 (IntAct) [PMID 24675956]; MRPL33 (IntAct) [PMID 24675956]; MRPL35 (IntAct) [PMID 16429126, 24675956]; MRPL36 (IntAct) [PMID 16429126, 24675956]; MRPL38 (IntAct) [PMID 24675956]; MRPL39 (IntAct) [PMID 16429126, 24675956]; MRPL4 (IntAct) [PMID 16429126, 24675956]; MRPL40 (IntAct/BioGRID) [PMID 16554755, 24675956]; MRPL44 (IntAct) [PMID 16429126]; MRPL49 (IntAct) [PMID 24675956].
MRPL24 interacts with MRPL50 (IntAct/BioGRID) [PMID 16554755, 24675956]; MRPL51 (IntAct) [PMID 16429126, 24675956]; MRPL9 (IntAct/BioGRID) [PMID 11805826, 16429126, 16554755, 24675956]; NAB2 (BioGRID) [PMID 19840948]; SHQ1 (IntAct) [PMID 16429126]; SSA1 (IntAct) [PMID 19536198]; SSA2 (IntAct) [PMID 16429126, 19536198]; UTP20 (IntAct) [PMID 16429126].
MRPL24 is in a complex with MRPL1 (IntAct) [PMID 14681455, 25609543, 28154081]; MRPL10 (IntAct) [PMID 14681455, 25609543, 28154081]; MRPL11 (IntAct) [PMID 14681455, 25609543, 28154081]; MRPL13 (IntAct) [PMID 14681455, 25609543, 28154081]; MRPL15 (IntAct) [PMID 14681455, 25609543, 28154081]; MRPL16 (IntAct) [PMID 14681455, 25609543, 28154081]; MRPL17 (IntAct) [PMID 14681455, 25609543, 28154081]; MRPL19 (IntAct) [PMID 14681455, 25609543, 28154081]; MRPL20 (IntAct) [PMID 14681455, 25609543, 28154081]; MRPL22 (IntAct) [PMID 14681455, 25609543, 28154081]; MRPL23 (IntAct) [PMID 14681455, 25609543, 28154081]; MRPL27 (IntAct) [PMID 14681455, 25609543, 28154081]; MRPL28 (IntAct) [PMID 14681455, 25609543, 28154081]; MRPL3 (IntAct) [PMID 14681455, 25609543, 28154081]; MRPL32 (IntAct) [PMID 14681455, 25609543, 28154081]; MRPL33 (IntAct) [PMID 14681455, 25609543, 28154081]; MRPL35 (IntAct) [PMID 14681455, 25609543, 28154081]; MRPL36 (IntAct) [PMID 14681455, 25609543, 28154081]; MRPL37 (IntAct) [PMID 14681455, 25609543, 28154081]; MRPL38 (IntAct) [PMID 14681455, 25609543, 28154081]; MRPL39 (IntAct) [PMID 14681455, 25609543, 28154081]; MRPL4 (IntAct) [PMID 14681455, 25609543, 28154081]; MRPL40 (IntAct) [PMID 14681455, 25609543, 28154081]; MRPL44 (IntAct) [PMID 14681455, 25609543, 28154081]; MRPL49 (IntAct) [PMID 14681455, 25609543, 28154081].
MRPL24 is in a complex with MRPL50 (IntAct) [PMID 14681455, 25609543, 28154081]; MRPL51 (IntAct) [PMID 14681455, 25609543, 28154081]; MRPL9 (IntAct) [PMID 14681455, 25609543, 28154081].